Organism: Homo sapiens
Source: Harmonizome dataset GO Biological Process Annotations 2015
Set type: biological process

Genes (34):
- ANAPC1 (anaphase promoting complex subunit 1)
- ANAPC10 (anaphase promoting complex subunit 10)
- ANAPC11 (anaphase promoting complex subunit 11)
- ANAPC2 (anaphase promoting complex subunit 2)
- ANAPC4 (anaphase promoting complex subunit 4)
- ANAPC5 (anaphase promoting complex subunit 5)
- ANAPC7 (anaphase promoting complex subunit 7)
- APC (APC regulator of Wnt signaling pathway)
- ATM (ATM serine/threonine kinase)
- BUB1 (BUB1 mitotic checkpoint serine/threonine kinase)
- BUB1B (BUB1 mitotic checkpoint serine/threonine kinase B)
- BUB3 (BUB3 mitotic checkpoint protein)
- CDC16 (cell division cycle 16)
- CDC20 (cell division cycle 20)
- CDC23 (cell division cycle 23)
- CDC26 (cell division cycle 26)
- CDC27 (cell division cycle 27)
- CENPF (centromere protein F)
- CSNK2A1 (casein kinase 2 alpha 1)
- CSNK2A2 (casein kinase 2 alpha 2)
- KLHL22 (kelch like family member 22)
- MAD1L1 (mitotic arrest deficient 1 like 1)
- MAD2L1 (mitotic arrest deficient 2 like 1)
- MAD2L2 (mitotic arrest deficient 2 like 2)
- PLK1 (polo like kinase 1)
- PSMG2 (proteasome assembly chaperone 2)
- STIL (STIL centriolar assembly protein)
- TEX14 (testis expressed 14, intercellular bridge forming factor)
- TPR (translocated promoter region, nuclear basket protein)
- TTK (TTK protein kinase)
- UBE2C (ubiquitin conjugating enzyme E2 C)
- UBE2D1 (ubiquitin conjugating enzyme E2 D1)
- UBE2E1 (ubiquitin conjugating enzyme E2 E1)
- ZNF207 (zinc finger protein 207)

Gene list: negative regulation of sister chromatid segregation
Any process that stops, prevents, or reduces the frequency, rate or extent of sister chromatid segregation. (Gene Ontology, GO_0033046)
Link: http://amigo.geneontology.org/amigo/term/GO:0033046
